Organism: Caenorhabditis elegans
Source: WormBase phenotype annotations

Genes whose perturbation gives this phenotype (3):
- dop-5 (G-protein coupled receptors family 1 profile domain-containing protein): (RNAi) WBPaper00028762
- egl-4 (cGMP-dependent protein kinase;cGMP-dependent protein kinase egl-4): (allele) WBPaper00061691
- ser-4 (G-protein coupled receptors family 1 profile domain-containing protein): (RNAi) WBPaper00028762

Phenotype: male tail curling serotonin resistant
Animals fail to respond to the concentration of serotonin that elicits a male tail curling response in control animals. Alternatively, animals require increased concentration or longer exposure to this compound to elicit the response compared to control animals. In C. elegans males respond to serotonin with a tight ventral curling of the male tail and posterior body.
Identifier: WBPhenotype:0001624
Parent terms: is a serotonin resistant; is a male tail curling serotonin variant
